# papillary thyroid carcinoma

Organism: Homo sapiens
Source: Harmonizome dataset DISEASES Text-mining Gene-Disease Association Evidence Scores
Set type: disease
Association: gene-disease associations from automated text-mining of biomedical literature
Measurement: association by text-mining

A thyroid carcinoma that is characterized by the small mushroom shape of the tumor which has a stem attached to the epithelial layer. (Human Disease Ontology, DOID_3969)

Genes (282):
TG, RET, PTCH1, LGALS3, KRT19, CITED1, PAX8, NTRK1, NKX2-1, BRAF, CCDC6, FOXE1, ERC1, TSHR, TPCN1, SLC5A5, CALCA, MIR221, HRAS, ZNF20, ZNF121, TP53, SLC25A32, CDH1, SMUG1,
MET, TPO, NIM1K, TFG, OPTC, NT5C1B, VEGFC, DHRS3, PDZRN4, TFF3, DEUP1, SMIM19, DUSP6, MIR146A, CCND1, YTHDF2, PTEN, TCIM, DOK6, MIR222, DOCK10, VEGFD, PTH, NRAS, KRAS,
NCOA4, ZCCHC12, SERPINB3, NOB1, FER1L4, CSNK1G2, HOOK3, EIF4EBP3, TRAK2, GDNF, SLITRK5, NAALADL1, NCAM1, SFTPB, XKR4, SNX5, DIO2, PTCH2, ZNF135, PPARG, CDKN1B, SLA, HOOK2, GOLGA5, PIK3CA,
INTS5, SLITRK6, MPZL2, LIMD2, MT1G, SRGAP1, WWTR1, CTNNB1, FLRT3, FN1, PSME2, KLF17, TAF12, NRTN, DOK4, SCEL, CAPZB, QPCT, MLEC, CXCL14, DUSP5, RASSF7, MEMO1, CLDN1, TESC,
PTTG1IP, RASSF8, SLC5A6, FRMD6, MUC1, NDRG3, SORBS2, TXNRD2, MCM3, CD44, PGPEP1, PCNA, LGALS8, NPNT, CAMK2N1, NELL2, GABBR2, CHST14, PTPRJ, AKT1, WDR1, S100A6, PAK5, NINJ1, AKAP9,
CXCL12, RASSF1, CRABP1, FUT4, MUC15, STAT3, TIMP1, ZNHIT2, STRN, PDPK1, TMSB10, ZNF197, ACSBG1, LCMT2, MMP9, ECM1, S100A11, ESR1, CLDN7, PDPN, XRCC1, GBP2, PRRX1, HIPK3, VEGFA,
DNPEP, PDLIM3, SDHB, KIF23, DHX15, MMP11, THRB, ATM, FLT4, FGF13, APOC1, ADAT2, XIAP, SNAI1, SMAD4, ZMYM3, KTN1, KRT7, P2RX7, MPP3, PRKCE, TNFAIP8, USP22, ZHX2, HOXB9,
PIWIL2, MMP2, PAPSS2, PTPRU, RPIA, SEPTIN7, MAPK3, LYPD1, SST, NAPSA, PSPN, CDX2, CRK, CAPN5, DUOXA2, MRC2, GDF15, PDLIM5, NLN, TRIM58, CXCR4, CAV2, EPHB4, EPS8, CA12,
MT1X, IL1RAP, NDRG4, CLDN10, ITCH, HOXB5, GNAS, RAB2A, CYP24A1, HGF, CDKN2A, CD68, TSPO, PTPRC, EGFR, PDE6D, CKS2, MARK2, CREB3L2, CREB1, STPG1, S100A4, RAB23, PDE9A, MIR31,
PRDX2, HLA-G, KRT1, SDHD, PTTG1, UNC5C, DIO3, TRIP10, RIPK3, EMSY, RXRB, PDZD4, STIP1, SEM1, TPM3, LDB1, CAV1, MIB1, MIR130B, GAGE1, PLAU, MEN1, CDC7, EIF2AK3, RNPEP,
TKTL1, BSG, RBX1, CDH6, MPPED2, SPP1, NDRG1, DUOXA1, BMPR1B, PEBP1, MED1, ENO2, CEACAM6, AFM, TENM1, FAP, DIO1, GAGE12I, SRC, TNFSF14, EMD, DDIT3, PTER, ARAF, OGFR,
PDCD5, TERT, SLC26A4, AXIN1, EPHA5, ULBP2, FBXO9
